# Subcutaneous panniculitis-like T-cell lymphoma

Organism: Homo sapiens
Source: Enrichr library Rare Diseases GeneRIF Gene Lists
Set type: genes associated with a disease
Resource: https://www.ncbi.nlm.nih.gov/gene/about-generif

Genes (10):
BCL3, DICER1, ABCB1, BCL2, NCAM1, ZAP70, MYC, CCL5, NAV3, TP53
